Organism: Rattus norvegicus
Source: Rat Genome Database disease ontology annotations
Evidence codes: ISO sequence orthology

Genes annotated directly (1):
- Hbb-b1 (hemoglobin, beta adult major chain): susceptibility, ISO PMID:35918980

Disease: mucormycosis
An opportunistic mycosis that results in fungal infection located in sinuses, located in brain, or located in lungs of immunocompromised people, has material basis in Mucorales molds.
Identifier: DOID:8485
Synonyms: disseminated mucormycosis; mucormycoses
Parent terms: is a opportunistic mycosis; is a Zygomycosis
